# giant sensillum of the dorsal radius

Organism: Drosophila melanogaster
Source: FlyBase phenotype annotations (phenotypic class, or the anatomical structure affected)

Large, singly-innervated campaniform sensillum on the posterior face of the distal radius of the adult wing. It is a large circular sensillum, with a high profile and a distinct discontinuity between the dome and socket. It is around 9 micrometers in diameter.

Genes whose perturbation gives this phenotype (1):
- wg (wingless): wg<spd-fg> PMID:8674417

Identifier: FBbt:00004083
Synonyms: giant sensillum of radius; giant sensillum of the distal radius; giant sensillum of the radius; GSR; sensillum campaniformium of dorsal radius Sc1
Parent terms: is a campaniform sensillum of dorsal radius; part of distal radius
